Organism: Homo sapiens
Source: Harmonizome dataset GeneRIF Biological Term Annotations
Set type: biological term
Association: gene-biological term associations from literature-supported statements describing functions of genes
Measurement: association by literature curation

Genes (395):
A1BG, ABCB1, ABCG2, ACAN, ACTA2, ADAM12, ADAM15, ADIPOQ, ADIPOR1, ADM, ADORA3, AGER, AHSG, AKT1, AKT2, ALOX15, ALOX5, ANGPT2, ANXA1, APC, APOA1, APP, AQP1, B2M, B4GALT1,
BCL2, BDNF, BID, BIRC5, BMP2, BMP4, BMP5, BPI, BTLA, CA1, CAMK2G, CCL13, CCL18, CCL2, CCL20, CCL21, CCL22, CCL3, CCL5, CCL7, CCN2, CCN5, CCN6, CCND1, CCR4,
CCR5, CCR7, CCRL2, CD209, CD226, CD247, CD38, CD44, CD68, CD80, CDH1, CDH11, CDKN1A, CFLAR, CHAT, CHI3L1, CHIT1, CHRNA7, CLDN7, CNR2, COMP, CPAP, CRK, CRP, CTAG1B,
CTNNB1, CTSB, CTSG, CTSK, CTSS, CX3CL1, CX3CR1, CXCL10, CXCL12, CXCL13, CXCL8, CXCR1, CXCR2, CXCR6, CYP7B1, DDR2, DEFA1, DEFA3, DEFB4A, DLL1, DPP4, E2F2, EBAG9, EGFR, EGR1,
ELAVL1, ELF3, ENG, ENGASE, ENO1, ERBB2, EWSR1, EZR, F2R, F2RL1, F2RL2, FABP4, FAP, FAS, FASLG, FCGR2A, FCGR2B, FGF2, FGFR1, FGFR3, FLT1, FN1, FOLR2, FOXP3, FPR2,
FSTL1, FXYD5, FZD10, GAB1, GABPA, GDF5, GFAP, GPR15, GRIN1, GRP, GSN, GUSB, HDAC1, HDAC2, HIF1A, HLA-DRB1, HLA-E, HLA-G, HMGB1, HMOX1, HNRNPA2B1, HPSE, HRH4, HSP90AA1, HSPA4,
HSPB8, HTR2A, HTRA1, ICAM1, ICAM3, ICOS, ID2, IFIH1, IFNG, IGF1R, IHH, IKBKE, IL10, IL12A, IL12B, IL15, IL17A, IL17RC, IL18, IL18BP, IL19, IL1A, IL1B, IL1RN, IL20,
IL21R, IL22, IL23A, IL24, IL27, IL32, IL33, IL34, IL6, IL6R, IL7, IL7R, ILF3, ILK, INHA, IRF1, ITGA2, ITGA4, ITGAM, ITGAV, ITGB1, ITGB2, ITGB5, ITLN1, JAG1,
JAK2, JAM3, JUN, KCNIP3, KIT, KLRC1, KLRD1, KLRG1, KLRK1, LEP, LEPR, LGALS3, LRP1, LTA, LTB, LTB4R, LTB4R2, MAPK1, MAPK14, MAPK3, MAPK8, MAPK9, MCL1, MDM2, MDM4,
MIA, MIF, MIR146A, MIR155, MIR155HG, MIR17, MIR221, MIR222, MIR323A, MKI67, MLH1, MMP1, MMP13, MMP2, MMP3, MMP9, MRPL17, MSH6, MUC1, MUC3A, MUC3B, MUC5AC, MYC, MYCN, MYD88,
NAMPT, NCOA3, NCR1, NCR2, NFAT5, NFKB1, NGF, NGFR, NOD1, NOS2, NOTCH1, NOX5, NR4A2, NTN1, NTRK1, OLR1, OSCAR, OSM, PADI2, PADI4, PARP1, PAX2, PAX8, PCOLCE, PDCD5,
PDGFRB, PDPN, PIAS4, PLA2G2A, PLAU, PLAUR, PLD1, PLOD2, PML, PPARG, PRG4, PRKCD, PROC, PROM1, PTEN, PTGES, PTGS1, PTGS2, PTH1R, PTHLH, PTK2, PTPRJ, PTX3, RARRES2, RASSF1,
RB1, RELN, RETN, ROBO3, RORC, S100A12, S100A4, S100A8, SAA1, SALL2, SCARB1, SCRN1, SDC3, SEMA3A, SERPINA1, SFTPA1, SH3RF1, SIRT6, SLIT3, SMARCB1, SNAI1, SNAI2, SOX10, SPHK2, SPP1,
SS18, SS18L1, SSX1, SSX2, STAT3, SUMO1, SYK, SYP, SYVN1, TAC1, TACR1, TBX5, TCTA, TEK, TGFB1, THBD, THY1, TIA1, TIMP3, TLE1, TLR2, TLR3, TLR4, TLR5, TMSB4X,
TNC, TNF, TNFRSF10B, TNFRSF11A, TNFRSF11B, TNFRSF13C, TNFRSF14, TNFRSF1A, TNFRSF6B, TNFSF10, TNFSF11, TNFSF12, TNFSF13, TNFSF13B, TNFSF14, TNFSF15, TNFSF8, TOP2A, TP53, TPI1, TPP1, TPSAB1, TRAF6, TREX1, TRPV1,
TTR, TWIST1, TXNRD1, TYRO3, TYROBP, UNC5B, UNC5C, VASH1, VCAM1, VEGFA, VEGFC, VIM, VIP, VIPR2, WNT3A, XDH, YWHAG, YWHAH, ZC3H12A, ZFP36

Gene list: synovial
